Cell type: Schwann precursor cells, Brain
Species: Homo sapiens
Database: ScType database
Tissue: Brain

Expressed markers (6):
DHH, FABP7, GAP43, MPZ, NGFR, SOX10
